Gene set: Loiasis
Species: Homo sapiens
Database: Enrichr library Rare Diseases AutoRIF Gene Lists
Set type: genes associated with a disease
Resource: https://amp.pharm.mssm.edu/geneshot/

Genes (51):
- POMC (proopiomelanocortin)
- POLK (DNA polymerase kappa)
- ABO (ABO, alpha 1-3-N-acetylgalactosaminyltransferase and alpha 1-3-galactosyltransferase)
- FOXP3 (forkhead box P3)
- SRI (sorcin)
- C4BPA (complement component 4 binding protein alpha)
- PRL (prolactin)
- POLE (DNA polymerase epsilon, catalytic subunit)
- ALB (albumin)
- CD27 (CD27 molecule)
- PIP (prolactin induced protein)
- MARS1 (methionyl-tRNA synthetase 1)
- MIP (major intrinsic protein of lens fiber)
- LAT (linker for activation of T cells)
- CFP (complement factor properdin)
- C4B (complement C4B (Chido/Rodgers blood group))
- ITCH (itchy E3 ubiquitin protein ligase)
- ABCB1 (ATP binding cassette subfamily B member 1)
- MAL (mal, T cell differentiation protein (MAL blood group))
- PTS (6-pyruvoyltetrahydropterin synthase)
- SPX (spexin hormone)
- BOLL (boule RNA binding protein)
- PALM (paralemmin)
- CRP (C-reactive protein)
- POR (cytochrome p450 oxidoreductase)
- PIR (pirin)
- CD69 (CD69 molecule)
- CD28 (CD28 molecule)
- CA2 (carbonic anhydrase 2)
- C3 (complement C3)
- MALL (mal, T cell differentiation protein like)
- MBP (myelin basic protein)
- CHAD (chondroadherin)
- RHO (rhodopsin)
- CD4 (CD4 molecule)
- MFF (mitochondrial fission factor)
- TLE5 (TLE family member 5, transcriptional modulator)
- IL10 (interleukin 10)
- CD38 (CD38 molecule)
- STH (saitohin)
- REN (renin)
- TNF (tumor necrosis factor)
- MCAM (melanoma cell adhesion molecule)
- CCL17 (C-C motif chemokine ligand 17)
- PDF (peptide deformylase, mitochondrial)
- MPI (mannose phosphate isomerase)
- CCR7 (C-C motif chemokine receptor 7)
- HP (haptoglobin)
- ANG (angiogenin)
- DDT (D-dopachrome tautomerase)
- C5 (complement C5)
